Organism: Rattus norvegicus
Source: Gene Ontology annotations
Aspect: biological process
Evidence codes: IEP expression pattern

Genes annotated directly (1):
- Chrna7 (cholinergic receptor nicotinic alpha 7 subunit): involved in, IEP PMID:15179037

GO term: response to carbamate
Any process that results in a change in state or activity of a cell or an organism (in terms of movement, secretion, enzyme production, gene expression, etc.) as a result of a carbamate stimulus. Carbamates are a group of insecticides and parasiticides that act by inhibiting cholinesterase.
Identifier: GO:0046681
Parent terms: is a response to insecticide; is a response to nitrogen compound; is a response to oxygen-containing compound
